# apical dendrite

Organism: Homo sapiens
Source: Harmonizome dataset GO Cellular Component Annotations 2023
Set type: cellular component
Association: gene-cellular component associations from curated gene annotations
Measurement: association by literature curation

A dendrite that emerges near the apical pole of a neuron. In bipolar neurons, apical dendrites are located on the opposite side of the soma from the axon. (Gene Ontology, GO_0097440)

Genes (10):
- CLU (clusterin)
- CPEB3 (cytoplasmic polyadenylation element binding protein 3)
- GSK3A (glycogen synthase kinase 3 alpha)
- MAP1B (microtubule associated protein 1B)
- MAP2 (microtubule associated protein 2)
- MYO1D (myosin ID)
- NEURL1 (neuralized E3 ubiquitin protein ligase 1)
- NSMF (NMDA receptor synaptonuclear signaling and neuronal migration factor)
- PTK2B (protein tyrosine kinase 2 beta)
- SLC1A1 (solute carrier family 1 member 1)

Link: http://amigo.geneontology.org/amigo/term/GO:0097440
